Atg12 conjugating enzyme activity
Homo sapiens, Gene Ontology annotations

Isoenergetic transfer of Atg12 from one protein to another via the reaction X-Atg12 + Y = Y-Atg12 + X, where both the X-Atg12 and Y-Atg12 linkages are thioester bonds between the C-terminal amino acid of Atg12 and a sulfhydryl side group of a cysteine residue.

Identifier: GO:0061651
Parent terms: is a Atg12 transferase activity; is a ubiquitin-like protein conjugating enzyme activity
Aspect: molecular function
Evidence codes: IBA biological aspect of ancestor; IDA direct assay; IEA electronic annotation

Genes annotated directly (1):
- ATG10 (autophagy related 10): enables, IDA (part of autophagosome assembly; has input ATG5; directly positively regulates Atg8-family ligase activity) PMID:16963840; IBA; IEA
